Organism: Homo sapiens
Source: SMPDB, Enrichment Map gene sets

Genes (4):
CYP3A4, CYP3A5, MPO, TOP2A

Pathway: Teniposide Action Pathway
Identifier: SMP0000443
